GO term: mammary gland lobule development
Species: Canis lupus familiaris
Database: Gene Ontology annotations
Description: The progression of the mammary gland lobule over time, from its formation to the mature structure. A mammary gland lobule is a small rounded projection of the mammary gland.
Identifier: GO:0061377
Parent terms: is a animal gross anatomical part developmental process; part of mammary gland development
Child terms with annotated genes: mammary gland alveolus development (4)
Aspect: biological process
Evidence codes: IEA electronic annotation

Genes annotated directly (1):
- FOXB1 (forkhead box B1): involved in, IEA

Further genes annotated to more specific terms (3):
- ERBB4 (erb-b2 receptor tyrosine kinase 4)
- ID2 (inhibitor of DNA binding 2)
- TNFRSF11A (TNF receptor superfamily member 11a)
